# cytoplasmic vesicle membrane (GO:0030659)

Organism: Homo sapiens
Source: miEAA, GO Annotations indirect mature

microRNAs (860):
hsa-miR-4731-5p, hsa-miR-525-5p, hsa-miR-670-5p, hsa-miR-129-1-3p, hsa-miR-6764-3p, hsa-miR-20a-3p, hsa-miR-6886-3p, hsa-miR-181d-5p, hsa-miR-6869-5p, hsa-miR-3182, hsa-miR-8063, hsa-miR-6849-5p, hsa-miR-3675-5p, hsa-miR-557, hsa-miR-6864-3p, hsa-miR-126-5p, hsa-miR-4662a-3p, hsa-miR-374b-3p, hsa-miR-18a-3p, hsa-miR-4523, hsa-miR-548as-3p, hsa-miR-1827, hsa-miR-652-3p, hsa-miR-181b-5p, hsa-miR-4290,
hsa-miR-548d-3p, hsa-miR-197-5p, hsa-miR-3160-3p, hsa-miR-3611, hsa-miR-4443, hsa-miR-6739-5p, hsa-miR-765, hsa-miR-650, hsa-miR-6129, hsa-miR-1273h-5p, hsa-miR-6855-5p, hsa-miR-4481, hsa-miR-3135b, hsa-miR-590-3p, hsa-miR-655-3p, hsa-miR-4433b-3p, hsa-miR-3662, hsa-miR-183-3p, hsa-miR-3153, hsa-miR-4435, hsa-miR-3132, hsa-miR-3941, hsa-miR-7-1-3p, hsa-miR-1268a, hsa-miR-548i,
hsa-miR-5698, hsa-miR-548j-5p, hsa-miR-3938, hsa-miR-6734-3p, hsa-let-7g-5p, hsa-miR-7114-5p, hsa-miR-3190-5p, hsa-miR-4781-3p, hsa-miR-3926, hsa-miR-29b-3p, hsa-miR-100-3p, hsa-miR-323b-3p, hsa-miR-526b-5p, hsa-miR-5197-3p, hsa-miR-4294, hsa-miR-4310, hsa-miR-455-3p, hsa-miR-4520-3p, hsa-miR-378a-5p, hsa-miR-769-5p, hsa-miR-939-5p, hsa-miR-4796-3p, hsa-miR-4524b-5p, hsa-miR-6511b-5p, hsa-miR-24-3p,
hsa-miR-548ak, hsa-miR-1200, hsa-miR-4726-3p, hsa-miR-93-3p, hsa-miR-545-5p, hsa-miR-4455, hsa-miR-766-5p, hsa-miR-4774-3p, hsa-miR-6873-5p, hsa-miR-4284, hsa-miR-491-5p, hsa-miR-6871-3p, hsa-miR-4313, hsa-miR-497-5p, hsa-miR-7160-5p, hsa-miR-3121-5p, hsa-miR-587, hsa-miR-2467-5p, hsa-miR-125a-3p, hsa-miR-151a-5p, hsa-miR-4258, hsa-miR-6804-5p, hsa-miR-548o-5p, hsa-miR-6813-5p, hsa-miR-4680-5p,
hsa-miR-6733-5p, hsa-miR-302c-5p, hsa-miR-136-5p, hsa-miR-651-3p, hsa-miR-122-5p, hsa-miR-4438, hsa-miR-6848-3p, hsa-miR-2681-3p, hsa-miR-4314, hsa-miR-300, hsa-miR-4789-5p, hsa-miR-6788-5p, hsa-miR-92a-2-5p, hsa-miR-634, hsa-miR-938, hsa-miR-548b-5p, hsa-miR-4452, hsa-miR-4757-5p, hsa-miR-4661-5p, hsa-miR-6827-3p, hsa-miR-6849-3p, hsa-miR-5189-3p, hsa-miR-567, hsa-miR-6810-3p, hsa-miR-6791-3p,
hsa-miR-4254, hsa-miR-6890-3p, hsa-miR-548j-3p, hsa-miR-6513-5p, hsa-miR-6772-3p, hsa-miR-329-5p, hsa-miR-302a-3p, hsa-miR-548ah-3p, hsa-miR-519c-3p, hsa-miR-4705, hsa-miR-15b-5p, hsa-miR-6722-5p, hsa-miR-504-3p, hsa-miR-20b-5p, hsa-miR-373-5p, hsa-miR-4716-3p, hsa-miR-143-3p, hsa-miR-4673, hsa-miR-1229-5p, hsa-miR-6716-5p, hsa-miR-127-5p, hsa-miR-1307-3p, hsa-miR-3194-5p, hsa-miR-4264, hsa-miR-26a-5p,
hsa-miR-1268b, hsa-miR-1304-5p, hsa-miR-615-3p, hsa-miR-16-1-3p, hsa-miR-7151-5p, hsa-miR-7-2-3p, hsa-miR-6499-3p, hsa-miR-618, hsa-miR-887-5p, hsa-miR-6799-5p, hsa-miR-4769-5p, hsa-miR-6726-5p, hsa-miR-568, hsa-miR-3180-5p, hsa-miR-4256, hsa-miR-6786-5p, hsa-miR-324-3p, hsa-miR-486-3p, hsa-miR-3679-3p, hsa-miR-548as-5p, hsa-miR-4740-3p, hsa-miR-7110-5p, hsa-miR-6821-3p, hsa-miR-380-5p, hsa-miR-1912-3p,
hsa-miR-4648, hsa-miR-495-3p, hsa-miR-4720-5p, hsa-miR-548ae-5p, hsa-miR-4645-5p, hsa-miR-6832-5p, hsa-miR-196a-3p, hsa-miR-6128, hsa-miR-548am-3p, hsa-miR-548aj-5p, hsa-miR-8054, hsa-miR-640, hsa-miR-1233-5p, hsa-miR-2278, hsa-miR-383-3p, hsa-miR-548g-5p, hsa-miR-6134, hsa-miR-140-5p, hsa-miR-653-3p, hsa-miR-4426, hsa-miR-4524a-5p, hsa-miR-299-5p, hsa-miR-759, hsa-miR-623, hsa-miR-142-5p,
hsa-miR-544b, hsa-miR-6730-5p, hsa-miR-6794-5p, hsa-miR-130b-3p, hsa-miR-6088, hsa-miR-372-3p, hsa-miR-532-3p, hsa-miR-6807-3p, hsa-miR-6131, hsa-miR-1292-3p, hsa-miR-218-5p, hsa-miR-4739, hsa-miR-6757-3p, hsa-miR-3919, hsa-miR-6504-3p, hsa-miR-6877-3p, hsa-miR-4668-5p, hsa-miR-6777-3p, hsa-miR-6782-5p, hsa-miR-4494, hsa-miR-7851-3p, hsa-miR-4703-3p, hsa-miR-197-3p, hsa-miR-302b-3p, hsa-miR-432-3p,
hsa-miR-548am-5p, hsa-miR-6506-5p, hsa-miR-593-5p, hsa-miR-6746-5p, hsa-miR-3188, hsa-miR-331-3p, hsa-miR-1913, hsa-miR-1976, hsa-miR-6732-3p, hsa-miR-26a-2-3p, hsa-miR-4709-5p, hsa-miR-1207-5p, hsa-miR-8055, hsa-miR-769-3p, hsa-miR-6778-5p, hsa-miR-15b-3p, hsa-miR-8069, hsa-miR-6778-3p, hsa-miR-5000-3p, hsa-miR-1343-5p, hsa-miR-4292, hsa-miR-194-3p, hsa-miR-1225-3p, hsa-miR-4640-5p, hsa-let-7i-5p,
hsa-miR-4276, hsa-miR-4423-5p, hsa-miR-6836-3p, hsa-let-7b-5p, hsa-miR-4762-3p, hsa-miR-151a-3p, hsa-miR-1244, hsa-miR-30a-5p, hsa-miR-1295b-5p, hsa-miR-5571-5p, hsa-miR-502-3p, hsa-miR-7162-3p, hsa-miR-3197, hsa-miR-548c-3p, hsa-miR-4779, hsa-miR-3128, hsa-miR-588, hsa-miR-548k, hsa-miR-335-5p, hsa-miR-92a-3p, hsa-miR-4756-3p, hsa-miR-6807-5p, hsa-miR-510-5p, hsa-miR-325, hsa-miR-4436a,
hsa-miR-6771-5p, hsa-miR-532-5p, hsa-miR-374c-5p, hsa-miR-619-5p, hsa-miR-3616-3p, hsa-miR-4635, hsa-miR-4722-5p, hsa-miR-7854-3p, hsa-miR-548ar-5p, hsa-miR-301b-3p, hsa-miR-6516-5p, hsa-miR-223-5p, hsa-miR-6127, hsa-miR-548s, hsa-miR-340-5p, hsa-miR-665, hsa-miR-3943, hsa-miR-6779-5p, hsa-miR-20a-5p, hsa-miR-4795-3p, hsa-miR-4786-3p, hsa-miR-5011-5p, hsa-miR-1321, hsa-miR-5047, hsa-miR-3928-5p,
hsa-miR-1972, hsa-miR-3149, hsa-miR-7852-3p, hsa-miR-4446-5p, hsa-miR-3666, hsa-miR-548ay-5p, hsa-miR-485-5p, hsa-miR-490-3p, hsa-miR-548au-5p, hsa-miR-30b-3p, hsa-miR-2052, hsa-miR-5007-3p, hsa-miR-548h-3p, hsa-miR-3672, hsa-miR-4510, hsa-let-7e-5p, hsa-miR-5196-5p, hsa-miR-3187-3p, hsa-miR-4728-5p, hsa-miR-5682, hsa-miR-5580-5p, hsa-miR-371a-5p, hsa-miR-330-5p, hsa-miR-5707, hsa-miR-5688,
hsa-miR-6861-5p, hsa-miR-27a-3p, hsa-miR-548aq-5p, hsa-miR-548bb-5p, hsa-miR-3920, hsa-miR-6504-5p, hsa-miR-193b-5p, hsa-miR-548t-3p, hsa-miR-6086, hsa-miR-431-5p, hsa-miR-4794, hsa-miR-1233-3p, hsa-miR-33a-5p, hsa-miR-6797-5p, hsa-miR-5787, hsa-miR-423-3p, hsa-miR-144-5p, hsa-miR-320a-3p, hsa-miR-4463, hsa-miR-1229-3p, hsa-miR-548x-3p, hsa-miR-3681-3p, hsa-miR-4650-5p, hsa-miR-6133, hsa-miR-6799-3p,
hsa-miR-3137, hsa-let-7d-5p, hsa-miR-6760-3p, hsa-miR-3609, hsa-miR-381-3p, hsa-miR-8077, hsa-miR-30b-5p, hsa-miR-367-5p, hsa-miR-6880-5p, hsa-miR-4512, hsa-miR-6859-3p, hsa-miR-3122, hsa-miR-4701-5p, hsa-miR-4763-3p, hsa-miR-4274, hsa-miR-214-3p, hsa-miR-107, hsa-miR-664a-5p, hsa-miR-548aq-3p, hsa-miR-138-2-3p, hsa-miR-4738-3p, hsa-miR-4744, hsa-miR-4289, hsa-miR-98-5p, hsa-miR-185-5p,
hsa-miR-3652, hsa-miR-4755-5p, hsa-miR-503-5p, hsa-miR-32-3p, hsa-miR-4257, hsa-miR-99a-5p, hsa-miR-548z, hsa-miR-519d-3p, hsa-miR-1915-3p, hsa-miR-411-3p, hsa-miR-17-5p, hsa-miR-1286, hsa-miR-520d-3p, hsa-miR-302f, hsa-miR-4638-5p, hsa-miR-6758-5p, hsa-miR-1910-3p, hsa-miR-92a-1-5p, hsa-miR-5693, hsa-miR-4712-3p, hsa-miR-27b-3p, hsa-miR-223-3p, hsa-miR-221-5p, hsa-miR-548ap-5p, hsa-miR-4328,
hsa-miR-8485, hsa-miR-129-5p, hsa-miR-6789-3p, hsa-miR-6842-3p, hsa-miR-649, hsa-miR-181b-3p, hsa-miR-4522, hsa-miR-6878-3p, hsa-miR-4722-3p, hsa-miR-92b-3p, hsa-miR-16-2-3p, hsa-miR-548f-5p, hsa-miR-920, hsa-miR-4252, hsa-miR-371b-5p, hsa-miR-622, hsa-miR-15a-3p, hsa-miR-30e-5p, hsa-miR-181a-5p, hsa-miR-106a-5p, hsa-miR-4633-5p, hsa-miR-6780b-3p, hsa-miR-8085, hsa-miR-128-3p, hsa-miR-2276-3p,
hsa-miR-5582-5p, hsa-miR-4649-3p, hsa-miR-1182, hsa-miR-3123, hsa-miR-3925-5p, hsa-miR-6513-3p, hsa-miR-1228-3p, hsa-miR-6805-5p, hsa-miR-93-5p, hsa-miR-4268, hsa-miR-5093, hsa-miR-3140-3p, hsa-miR-3929, hsa-miR-548bb-3p, hsa-miR-6511a-5p, hsa-miR-4478, hsa-miR-4524b-3p, hsa-miR-3170, hsa-miR-558, hsa-miR-6510-5p, hsa-miR-30d-5p, hsa-miR-4775, hsa-miR-497-3p, hsa-miR-526b-3p, hsa-miR-424-5p,
hsa-miR-5589-5p, hsa-miR-192-5p, hsa-miR-1208, hsa-miR-559, hsa-miR-548ac, hsa-miR-758-5p, hsa-miR-6752-5p, hsa-miR-3913-3p, hsa-miR-1202, hsa-miR-3192-3p, hsa-miR-6126, hsa-miR-6515-5p, hsa-miR-582-5p, hsa-miR-6843-3p, hsa-miR-6124, hsa-miR-3173-5p, hsa-miR-520c-3p, hsa-miR-3976, hsa-miR-6755-3p, hsa-miR-4797-3p, hsa-miR-181c-5p, hsa-miR-6858-3p, hsa-miR-3176, hsa-miR-103a-3p, hsa-miR-4506,
hsa-miR-450a-1-3p, hsa-miR-3663-5p, hsa-miR-3681-5p, hsa-miR-2116-3p, hsa-miR-599, hsa-miR-3680-3p, hsa-miR-6842-5p, hsa-miR-4295, hsa-miR-5685, hsa-miR-379-3p, hsa-miR-2467-3p, hsa-miR-519b-3p, hsa-let-7f-5p, hsa-miR-2681-5p, hsa-miR-4799-3p, hsa-miR-4519, hsa-miR-329-3p, hsa-miR-4690-3p, hsa-miR-25-3p, hsa-miR-4797-5p, hsa-miR-1537-3p, hsa-miR-4726-5p, hsa-miR-3192-5p, hsa-miR-5006-3p, hsa-miR-96-3p,
hsa-miR-6825-5p, hsa-miR-518c-5p, hsa-miR-5691, hsa-miR-1-3p, hsa-miR-4278, hsa-miR-4709-3p, hsa-miR-4458, hsa-miR-100-5p, hsa-miR-6501-5p, hsa-miR-31-5p, hsa-miR-145-5p, hsa-miR-7156-3p, hsa-miR-6752-3p, hsa-miR-1323, hsa-miR-1247-3p, hsa-miR-215-3p, hsa-miR-7702, hsa-miR-25-5p, hsa-miR-548ad-5p, hsa-miR-181a-2-3p, hsa-miR-32-5p, hsa-miR-7-5p, hsa-miR-6783-5p, hsa-miR-6507-3p, hsa-miR-8065,
hsa-miR-130a-3p, hsa-miR-4269, hsa-miR-6749-3p, hsa-miR-6887-3p, hsa-miR-26b-5p, hsa-miR-5591-5p, hsa-miR-335-3p, hsa-miR-6856-5p, hsa-miR-4707-3p, hsa-miR-603, hsa-miR-4470, hsa-miR-3945, hsa-miR-4732-5p, hsa-miR-4661-3p, hsa-miR-520g-3p, hsa-miR-3922-3p, hsa-miR-511-5p, hsa-miR-936, hsa-miR-6827-5p, hsa-miR-4537, hsa-miR-4750-3p, hsa-let-7a-5p, hsa-miR-545-3p, hsa-miR-616-5p, hsa-miR-215-5p,
hsa-miR-4778-5p, hsa-miR-106a-3p, hsa-miR-3689d, hsa-miR-150-5p, hsa-miR-1184, hsa-miR-6715b-5p, hsa-miR-1277-5p, hsa-miR-16-5p, hsa-miR-372-5p, hsa-miR-454-3p, hsa-miR-1343-3p, hsa-miR-6812-3p, hsa-miR-6741-3p, hsa-miR-1281, hsa-miR-2276-5p, hsa-miR-4647, hsa-miR-6840-3p, hsa-miR-421, hsa-miR-4524a-3p, hsa-miR-4308, hsa-miR-6787-3p, hsa-miR-151b, hsa-miR-6760-5p, hsa-miR-548ap-3p, hsa-miR-520h,
hsa-miR-6785-5p, hsa-miR-6892-3p, hsa-miR-30c-2-3p, hsa-miR-6811-5p, hsa-miR-4469, hsa-miR-6867-5p, hsa-miR-3691-5p, hsa-miR-6084, hsa-miR-6888-3p, hsa-miR-6806-3p, hsa-miR-6775-3p, hsa-miR-4687-5p, hsa-miR-3975, hsa-miR-548av-5p, hsa-miR-519d-5p, hsa-miR-4713-5p, hsa-miR-498-5p, hsa-miR-676-3p, hsa-miR-888-5p, hsa-miR-4500, hsa-miR-767-5p, hsa-miR-187-5p, hsa-miR-326, hsa-miR-30c-1-3p, hsa-miR-5681a,
hsa-miR-144-3p, hsa-miR-7977, hsa-miR-6883-5p, hsa-miR-563, hsa-miR-542-3p, hsa-miR-660-3p, hsa-miR-6884-5p, hsa-miR-513a-5p, hsa-miR-302d-3p, hsa-miR-3923, hsa-miR-552-5p, hsa-miR-3934-5p, hsa-miR-377-5p, hsa-miR-520b-3p, hsa-miR-4517, hsa-miR-6744-5p, hsa-miR-656-3p, hsa-miR-3614-5p, hsa-miR-760, hsa-miR-212-5p, hsa-miR-450b-5p, hsa-miR-7705, hsa-miR-3194-3p, hsa-miR-1291, hsa-miR-597-3p,
hsa-miR-6763-5p, hsa-miR-2355-5p, hsa-miR-491-3p, hsa-miR-6731-5p, hsa-miR-6866-5p, hsa-miR-6732-5p, hsa-miR-9-5p, hsa-miR-940, hsa-miR-3175, hsa-miR-6747-3p, hsa-miR-3148, hsa-miR-4448, hsa-miR-6814-5p, hsa-miR-4761-3p, hsa-miR-211-5p, hsa-miR-204-5p, hsa-miR-34b-3p, hsa-miR-19b-3p, hsa-miR-6754-5p, hsa-miR-3150a-3p, hsa-miR-4690-5p, hsa-miR-4497, hsa-miR-6838-5p, hsa-miR-4756-5p, hsa-miR-373-3p,
hsa-miR-6790-3p, hsa-miR-29c-3p, hsa-miR-29a-5p, hsa-miR-4719, hsa-miR-520a-3p, hsa-miR-222-3p, hsa-miR-548n, hsa-miR-4684-5p, hsa-miR-143-5p, hsa-miR-496, hsa-miR-4654, hsa-miR-3646, hsa-miR-216a-3p, hsa-miR-4324, hsa-miR-217-5p, hsa-miR-6771-3p, hsa-miR-3913-5p, hsa-miR-4420, hsa-miR-646, hsa-miR-1249-5p, hsa-miR-488-3p, hsa-miR-520a-5p, hsa-miR-605-3p, hsa-miR-1304-3p, hsa-miR-494-3p,
hsa-miR-4279, hsa-miR-6868-5p, hsa-miR-486-5p, hsa-miR-26a-1-3p, hsa-miR-6508-3p, hsa-miR-6832-3p, hsa-miR-148a-3p, hsa-miR-5581-3p, hsa-miR-7106-5p, hsa-miR-29a-3p, hsa-miR-548a-5p, hsa-miR-302e, hsa-miR-548y, hsa-miR-4662b, hsa-miR-548aa, hsa-miR-520e-3p, hsa-miR-103a-2-5p, hsa-miR-4499, hsa-miR-548aj-3p, hsa-miR-196b-5p, hsa-miR-7158-3p, hsa-miR-301a-3p, hsa-miR-744-3p, hsa-miR-1267, hsa-miR-3145-3p,
hsa-miR-519a-3p, hsa-miR-6805-3p, hsa-miR-101-3p, hsa-miR-181b-2-3p, hsa-miR-7151-3p, hsa-miR-3120-5p, hsa-miR-548ab, hsa-miR-3927-5p, hsa-miR-3612, hsa-miR-320b, hsa-miR-451b, hsa-miR-190a-3p, hsa-miR-6776-3p, hsa-miR-4780, hsa-miR-362-3p, hsa-miR-589-5p, hsa-miR-3191-5p, hsa-miR-4286, hsa-miR-6728-3p, hsa-let-7c-5p, hsa-miR-574-5p, hsa-miR-6500-3p, hsa-miR-125b-5p, hsa-miR-449b-3p, hsa-miR-129-2-3p,
hsa-miR-505-5p, hsa-miR-3133, hsa-miR-340-3p, hsa-miR-7976, hsa-miR-4716-5p, hsa-miR-4784, hsa-miR-548h-5p, hsa-miR-4632-3p, hsa-miR-183-5p, hsa-miR-195-5p, hsa-miR-548al, hsa-miR-324-5p, hsa-miR-595, hsa-miR-3689b-3p, hsa-miR-3150b-3p, hsa-miR-764, hsa-miR-548ae-3p, hsa-miR-5089-5p, hsa-miR-7157-5p, hsa-miR-4697-3p, hsa-miR-6765-5p, hsa-miR-375-3p, hsa-miR-4747-5p, hsa-miR-186-3p, hsa-miR-4504,
hsa-miR-488-5p, hsa-miR-4745-5p, hsa-miR-6824-3p, hsa-miR-507, hsa-miR-4441, hsa-miR-4667-3p, hsa-miR-4640-3p, hsa-miR-5580-3p, hsa-miR-6890-5p, hsa-miR-4755-3p, hsa-miR-877-5p, hsa-miR-548x-5p, hsa-miR-6776-5p, hsa-miR-1910-5p, hsa-miR-4262, hsa-miR-5590-3p, hsa-miR-4282, hsa-miR-6764-5p, hsa-miR-548l, hsa-miR-21-5p, hsa-miR-6744-3p, hsa-miR-134-3p, hsa-miR-302c-3p, hsa-miR-5588-5p, hsa-miR-4306,
hsa-miR-4300, hsa-miR-106b-5p, hsa-miR-525-3p, hsa-miR-6077, hsa-miR-1301-3p, hsa-miR-1231, hsa-miR-5692a, hsa-miR-6819-3p, hsa-miR-6851-5p, hsa-miR-4768-3p, hsa-miR-30c-5p, hsa-miR-6893-5p, hsa-miR-4430, hsa-miR-186-5p, hsa-miR-149-3p, hsa-miR-548w, hsa-miR-6730-3p, hsa-miR-6727-3p, hsa-miR-193b-3p, hsa-miR-6830-3p, hsa-miR-4319, hsa-miR-1282, hsa-miR-6801-3p, hsa-miR-504-5p, hsa-miR-6781-3p,
hsa-miR-7850-5p, hsa-miR-95-5p, hsa-miR-4770, hsa-miR-6866-3p, hsa-miR-642a-5p, hsa-miR-1470, hsa-miR-6882-5p, hsa-miR-548o-3p, hsa-miR-548d-5p, hsa-miR-6829-3p, hsa-miR-125a-5p, hsa-miR-2682-3p, hsa-miR-4708-5p, hsa-miR-4283, hsa-miR-33b-5p, hsa-miR-548c-5p, hsa-miR-3675-3p, hsa-miR-4735-5p, hsa-miR-484, hsa-miR-6783-3p, hsa-miR-4485-5p, hsa-miR-6780a-5p, hsa-miR-6130, hsa-miR-576-3p, hsa-miR-6085,
hsa-miR-7847-3p, hsa-miR-501-3p, hsa-miR-548ah-5p, hsa-miR-203b-3p, hsa-miR-3064-5p, hsa-miR-369-3p, hsa-miR-4501, hsa-miR-4505, hsa-miR-4642, hsa-miR-195-3p, hsa-miR-374c-3p, hsa-miR-6808-5p, hsa-miR-4644, hsa-miR-942-5p, hsa-miR-4270, hsa-miR-935, hsa-miR-4487, hsa-miR-5683, hsa-miR-1227-3p, hsa-miR-4663, hsa-miR-124-3p, hsa-miR-155-5p, hsa-miR-3689c, hsa-miR-877-3p, hsa-miR-1226-3p,
hsa-miR-6791-5p, hsa-miR-4303, hsa-miR-3689a-3p, hsa-miR-15a-5p, hsa-miR-5088-3p, hsa-miR-3973, hsa-miR-409-5p, hsa-miR-188-5p, hsa-miR-5193, hsa-miR-3152-5p
